C6orf118 (Homo sapiens): relations recorded in curated interaction databases

C6orf118 interacts with APP (BioGRID) [PMID 21832049]; FANCA (IntAct/BioGRID) [PMID 28514442, 33961781]; PCM1 (IntAct/BioGRID) [PMID 28514442, 33961781]; RET (BioGRID) [PMID 28514442, 33961781]; SGF29 (IntAct/BioGRID) [PMID 28514442, 33961781]; TEDC1 (IntAct/BioGRID) [PMID 28514442, 33961781].